Hanhart syndrome
Homo sapiens, Enrichr library Rare Diseases AutoRIF ARCHS4 Predictions

Set type: genes associated with a disease
Resource: https://amp.pharm.mssm.edu/geneshot/

Genes (200):
A1BG, ABCB11, ABCB4, ABCG8, AC208162.1, AC225828.1, AC254847.1, ACOT12, ACOX2, ACSM2A, ACSM2B, ACSM5, ADH1A, ADH1C, ADH4, ADH6, AFM, AGXT, AGXT2, AKR1C4, ALB, ALDH4A1, AMBP, AMDHD1, AMDHD2,
ANG, ANGPTL3, AOX1, APCS, APOA5, APOC1, APOC2, APOC3, APOC4-APOC2, APOF, APOH, ARG1, ASGR2, ASL, ASPG, AZGP1P1, BAAT, BHMT, BHMT2, C1R, C1RL, C1S, C2, C3, C3P1,
C4A, C4B, C4BPA, C6, C8A, C8B, C9, CD81, CFHR1, CFHR2, CFHR3, CFHR4, CFHR5, CHPF2, CLCN7, CPB2, CPN1, CYP2A6, CYP2B6, CYP2C8, CYP2C9, CYP2D6, CYP2E1, CYP4A11, CYP4A22,
CYP4F3, CYP8B1, DAB2, DMGDH, DPYS, EPHX1, ETNK2, F11, F12, F13B, F2, F7, F9, FCN2, FGA, FGB, FGL1, FMN1, FMO3, FTCD, FURIN, G6PC1, GBP7, GCKR, GJB1,
GLYAT, GLYCTK, GNMT, GYS2, H6PD, HAAO, HAO1, HAO2, HGD, HGFAC, HP, HPD, HPN, HPR, HPX, HRG, HSD17B6, IGFALS, INHBC, ITIH1, ITIH3, ITIH4, KNG1, LPA, LRG1,
MASP2, MAT1A, MBL2, MFSD12, MGAT1, MITF, MLANA, MST1, MST1P2, MTND4P20, NAGLU, NR1I2, NUCB1, OCA2, OIT3, ORM1, ORM2, OSGIN1, PAH, PGLYRP2, PLG, PLGLB2, PMEL, PNPLA6, PON1,
PROC, PRODH2, PXDC1, RAB32, RBP5, RP11-35N6.6, RP4-608O15.3, RP5-966M1.6, SAA2-SAA4, SAA4, SARDH, SDS, SEC14L2, SEC16B, SERPINA4, SERPINC1, SERPINF2, SHMT1, SLC12A4, SLC22A1, SLC22A10, SLC22A7, SLC24A5, SLC25A47, SLC2A2,
SLC38A10, SLC38A3, SLC66A2, SLCO1B1, SLCO1B3, SORBS3, TBC1D2B, TCIRG1, TDO2, TEKTIP1, TFR2, TIMP2, TMPRSS6, TNFSF12, TTYH3, TYRP1, UGT1A3, UGT1A4, UGT2B10, UGT2B4, UGT2B7, UROC1, VTN, WDR81, ZYX
